Naxos disease
Xenopus laevis, Alliance of Genome Resources disease annotations

A nonepidermolytic palmoplantar keratoderma that is characterized by palmoplantar keratoderma, woolly hair and arrhythmogenic right ventricular cardiomyopathy and that has material basis in homozygous mutation in the plakoglobin gene on chromosome 17q21.

Identifier: DOID:0080551
Synonyms: arrhythmogenic right ventricular cardiomyopathy with skin, hair, and nail abnormalities; keratosis palmoplantaris with arrhythmogenic cardiomyopathy; Mal de Naxos; NXD; palmoplantar keratoderma with arrhythmogenic right ventricular cardiomyopathy and woolly hair; woolly hair, palmoplantar keratoderma, and cardiac abnormalities
Parent terms: is a nonepidermolytic palmoplantar keratoderma; is a arrhythmogenic right ventricular cardiomyopathy; is a hair disease
Child terms with annotated genes: Carvajal syndrome (2)
Evidence codes: IEA electronic annotation

Associated genes (2):
- jup.L (junction plakoglobin L homeolog): implicated via orthology, IEA based on JUP (Hsa)
- jup.S (junction plakoglobin S homeolog): implicated via orthology, IEA based on JUP (Hsa)

Further genes annotated to more specific terms (2):
- dsp.S (desmoplakin S homeolog)
- dsp.L (desmoplakin L homeolog)
